Organism: Homo sapiens
Source: Harmonizome dataset GWASdb SNP-Disease Associations
Set type: disease
Association: gene-disease associations by manual GWAS curation
Measurement: genetic association by data aggregation from genome-wide association and other genetic association studies

Genes (50):
- MAPT (microtubule associated protein tau)
- MOBP (myelin associated oligodendrocyte basic protein)
- IRF4 (interferon regulatory factor 4)
- EIF2AK3 (eukaryotic translation initiation factor 2 alpha kinase 3)
- STX6 (syntaxin 6)
- CD8B (CD8 subunit beta)
- SLCO1A2 (solute carrier organic anion transporter family member 1A2)
- SLC1A2 (solute carrier family 1 member 2)
- CASP7 (caspase 7)
- ZDHHC14 (zDHHC palmitoyltransferase 14)
- GPC5 (glypican 5)
- KANK1 (KN motif and ankyrin repeat domains 1)
- PRKCE (protein kinase C epsilon)
- SLC2A13 (solute carrier family 2 member 13)
- SLC24A3 (solute carrier family 24 member 3)
- SHROOM3 (shroom family member 3)
- SSX2IP (SSX family member 2 interacting protein)
- CDKAL1 (CDKAL1 threonylcarbamoyladenosine tRNA methylthiotransferase)
- NIN (ninein)
- VAX2 (ventral anterior homeobox 2)
- WDR25 (WD repeat domain 25)
- CLSTN2 (calsyntenin 2)
- G6PC2 (glucose-6-phosphatase catalytic subunit 2)
- C19orf47 (chromosome 19 open reading frame 47)
- FXN (frataxin)
- NEGR1 (neuronal growth regulator 1)
- GUCY1A2 (guanylate cyclase 1 soluble subunit alpha 2)
- DUSP22 (dual specificity phosphatase 22)
- ETV6 (ETS variant transcription factor 6)
- CAMK1D (calcium/calmodulin dependent protein kinase ID)
- STAU2 (staufen double-stranded RNA binding protein 2)
- DDB2 (damage specific DNA binding protein 2)
- MADD (MAP kinase activating death domain)
- SFXN1 (sideroflexin 1)
- AKT2 (AKT serine/threonine kinase 2)
- CACNA1E (calcium voltage-gated channel subunit alpha1 E)
- EGF (epidermal growth factor)
- STK32B (serine/threonine kinase 32B)
- ARG2 (arginase 2)
- TCTN2 (tectonic family member 2)
- GAS7 (growth arrest specific 7)
- LRRK2 (leucine rich repeat kinase 2)
- HPSE (heparanase)
- AKR1C3 (aldo-keto reductase family 1 member C3)
- FRMD3 (FERM domain containing 3)
- TNS3 (tensin 3)
- UNC13C (unc-13 homolog C)
- EFNB2 (ephrin B2)
- FGF12 (fibroblast growth factor 12)
- NR1H3 (nuclear receptor subfamily 1 group H member 3)

Gene set: movement disease
Link: http://jjwanglab.org/gwasdb/gwasdb2/gwasdb2/go_trait/DOID:480
